Relations of Homo sapiens GYS1 in curated interaction databases, through Pathway Commons

GYS1 interacts with AAK1 (IntAct/BioGRID) [PMID 32707033]; AIMP2 (IntAct/BioGRID) [PMID 25416956]; AMY1A (BioGRID) [PMID 33961781]; AMY1B (BioGRID) [PMID 33961781]; AMY1C (BioGRID) [PMID 33961781]; AMY2A (BioGRID) [PMID 33961781]; APP (BioGRID) [PMID 21832049]; ARHGAP24 (BioGRID) [PMID 36168627]; ARMC8 (BioGRID) [PMID 29911972]; BAP1 (BioGRID) [PMID 35446349]; BCR (IntAct/BioGRID) [PMID 32707033]; BECN1 (IntAct) [PMID 20562859]; BEND7 (IntAct/BioGRID) [PMID 32296183]; BMX (IntAct/BioGRID) [PMID 31980649]; CCDC33 (BioGRID) [PMID 32296183]; CCP110 (IntAct) [PMID 35709258]; CDCA8 (IntAct/BioGRID) [PMID 32296183]; CEP135 (IntAct/BioGRID) [PMID 26638075]; CEP152 (IntAct/BioGRID) [PMID 26638075]; CEP164 (BioGRID) [PMID 35271311]; CEP170 (IntAct) [PMID 35709258]; CEP290 (IntAct/BioGRID) [PMID 26638075]; CFTR (IntAct) [PMID 26618866, 31324722, 36012204]; CLVS2 (IntAct/BioGRID) [PMID 32296183]; COPS5 (IntAct/BioGRID) [PMID 21145461, 31950832].
GYS1 interacts with CRX (IntAct/BioGRID) [PMID 32296183]; CSNK2A1 (HPRD) [PMID 2117608]; CUL1 (IntAct/BioGRID) [PMID 21145461]; DYRK1A (BioGRID) [PMID 30773093]; EFHC2 (IntAct/BioGRID) [PMID 32296183]; EMC1 (BioGRID) [PMID 27342126]; EMC2 (BioGRID) [PMID 27342126]; EP300 (BioGRID) [PMID 33742100]; EPM2A (IntAct) [PMID 14532330]; EVC2 (IntAct/BioGRID) [PMID 26638075]; FAM228A (IntAct/BioGRID) [PMID 32296183]; FGFR3 (BioGRID) [PMID 8280084]; GABARAP (IntAct) [PMID 20562859]; GABARAPL1 (IntAct/BioGRID) [PMID 20562859]; GABARAPL2 (IntAct) [PMID 20562859]; GBE1 (IntAct/BioGRID) [PMID 28514442, 33961781]; GPRASP2 (BioGRID) [PMID 33961781]; GRK5 (BioGRID) [PMID 22952844]; GSK3B (IntAct/BioGRID/HPRD) [PMID 6772446, 10481074, 16282323, 21985244, 24165324]; GYG1 (IntAct/BioGRID/HPRD) [PMID 16189514, 17055998, 25416956, 32296183, 35271311]; GYG2 (IntAct/BioGRID/HPRD) [PMID 9346895, 16189514, 28514442, 33961781, 35271311]; HADHA (BioGRID) [PMID 35831314]; HOXB6 (IntAct/BioGRID) [PMID 32296183]; HOXC8 (IntAct/BioGRID) [PMID 32296183]; IHO1 (IntAct/BioGRID) [PMID 25416956, 32296183].
GYS1 interacts with INCA1 (IntAct/BioGRID) [PMID 32296183]; JUN (IntAct) [PMID 25609649]; KATNBL1 (IntAct/BioGRID) [PMID 32296183]; KLF1 (IntAct/BioGRID) [PMID 32296183]; KLF4 (IntAct/BioGRID) [PMID 32296183]; LRRK2 (IntAct) [PMID 24165324]; MAP1LC3B (IntAct) [PMID 20562859]; MAP1LC3C (IntAct) [PMID 20562859]; MAP4K4 (BioGRID) [PMID 32640226]; MAPK11 (BioGRID) [PMID 14680475]; MAPK14 (BioGRID) [PMID 14680475]; MAPK7 (IntAct/BioGRID) [PMID 32707033]; MAPKAPK5 (HPRD) [PMID 9628874]; MAX (BIND) [PMID 12808131]; MEOX1 (IntAct/BioGRID) [PMID 32296183]; MMGT1 (BioGRID) [PMID 27342126]; NDUFB7 (IntAct/BioGRID) [PMID 32296183]; NHLRC1 (BioGRID) [PMID 16115820, 22578008]; NR2C2 (BioGRID) [PMID 30463901]; NR3C1 (BioGRID) [PMID 31182584]; NTRK1 (BioGRID) [PMID 25921289]; NUDCD1 (IntAct) [PMID 29021621]; OTUD5 (IntAct/BioGRID) [PMID 19615732]; PASK (IntAct) [PMID 21418524]; PCYT1A (IntAct/BioGRID) [PMID 32296183].
GYS1 interacts with PDK4 (IntAct/BioGRID) [PMID 32707033]; PINX1 (IntAct/BioGRID) [PMID 32296183]; PLAGL2 (IntAct/BioGRID) [PMID 32296183]; PLEKHA4 (BioGRID) [PMID 31091453]; PNMA5 (IntAct/BioGRID) [PMID 32296183]; PPP1CA (IntAct/BioGRID) [PMID 26186194, 27173435, 28330616, 28514442, 33961781]; PPP1CB (IntAct/BioGRID) [PMID 28330616]; PPP1CC (IntAct/BioGRID) [PMID 26186194, 28330616, 28514442]; PPP1R3B (BioGRID) [PMID 26186194]; PPP1R3C (IntAct/BioGRID) [PMID 26186194, 28330616, 28514442, 33961781]; PPP1R7 (IntAct/BioGRID) [PMID 27173435]; PPP2R2D (IntAct/BioGRID) [PMID 28330616]; PRKAA2 (IntAct/BioGRID) [PMID 20562859]; PRKAB1 (IntAct/BioGRID) [PMID 17353931]; PRKAB2 (IntAct/BioGRID) [PMID 20562859, 28514442, 33961781]; PRKACA (HPRD) [PMID 2117608]; PRKN (BioGRID) [PMID 35256949, 35509820]; PYGB (BioGRID) [PMID 33961781]; RBM48 (IntAct/BioGRID) [PMID 32296183]; RECQL4 (BioGRID) [PMID 29229926]; RIGI (BioGRID) [PMID 32513696]; RNF4 (BioGRID) [PMID 32521226]; SCYL3 (IntAct/BioGRID) [PMID 32707033]; SGK3 (IntAct/BioGRID) [PMID 32707033]; SH3GLB1 (IntAct) [PMID 20562859].
GYS1 interacts with SIRT2 (IntAct/BioGRID) [PMID 17353931]; SLK (IntAct/BioGRID) [PMID 32707033]; SLX4 (IntAct) [PMID 19596235]; SMURF1 (BioGRID) [PMID 34662580]; SNIP1 (IntAct/BioGRID) [PMID 32296183]; SORBS3 (IntAct/BioGRID) [PMID 32296183]; SOX12 (BioGRID) [PMID 35271311]; STBD1 (IntAct/BioGRID) [PMID 26186194, 28514442, 33961781]; STK38 (IntAct/BioGRID) [PMID 32707033]; SUMO2 (BioGRID) [PMID 32786267]; TAF1 (BIND) [PMID 12808131]; TCF20 (BioGRID) [PMID 35831314]; TFAP2D (IntAct/BioGRID) [PMID 32296183]; TLE5 (IntAct/BioGRID) [PMID 32296183]; TMEM192 (BioGRID) [PMID 33545068]; TRIM28 (BioGRID) [PMID 29955894]; TRIM67 (BioGRID) [PMID 36215168]; UVRAG (IntAct) [PMID 20562859]; WASHC1 (BioGRID) [PMID 32296183]; WWP2 (BioGRID) [PMID 25071155]; XPO1 (BioGRID) [PMID 26673895]; ZBTB33 (IntAct/BioGRID) [PMID 32296183]; ZBTB38 (BioGRID) [PMID 29490077]; ZFP41 (BioGRID) [PMID 26186194]; ZNF212 (IntAct/BioGRID) [PMID 32296183].
GYS1 interacts with ZNF326 (IntAct/BioGRID) [PMID 32296183]; ZNF474 (IntAct/BioGRID) [PMID 32296183]; ZNF514 (IntAct/BioGRID) [PMID 24981860]; ZNF552 (IntAct/BioGRID) [PMID 32296183]; ZNF620 (IntAct/BioGRID) [PMID 32296183]; ZNF774 (IntAct/BioGRID) [PMID 32296183].